ARF2 (Saccharomyces cerevisiae): relations recorded in curated interaction databases

ARF2 interacts with ARF1 (IntAct/BioGRID) [PMID 11805837, 18467557]; CCR4 (BioGRID) [PMID 29158339]; EPT1 (IntAct) [PMID 28183979]; GGA1 (BioGRID) [PMID 11124697, 12221117]; GGA2 (BioGRID) [PMID 11124697, 12221117]; IMD3 (IntAct) [PMID 16429126]; NAB2 (BioGRID) [PMID 19840948]; PAB1 (IntAct) [PMID 16429126]; RPL27A (IntAct) [PMID 16429126]; RPL3 (IntAct) [PMID 16429126]; RPS17B (IntAct) [PMID 16429126]; SSA1 (IntAct) [PMID 19536198]; SSA2 (IntAct) [PMID 16429126, 19536198]; SYT1 (BioGRID) [PMID 10430582]; TRP1 (IntAct) [PMID 10688190].